neurodevelopmental disorder with behavioral, ear, and skeletal abnormalities
Caenorhabditis elegans, Alliance of Genome Resources disease annotations

An autosomal dominant intellectual developmental disorder characterized by behavioral phenotypes and a variable set of malformations, including brain anomalies, clubfeet, skeletal abnormalities, and facial dysmorphism that has material basis in heterozygous mutation in the FEM1B gene on chromosome 15q23.

Identifier: DOID:0070809
Synonyms: NEDBES
Parent terms: is a autosomal dominant intellectual developmental disorder; is a Musculoskeletal Abnormalities
Evidence codes: IEA electronic annotation

Associated genes (1):
- fem-1 (Sex-determining protein fem-1): implicated via orthology, IEA based on FEM1B (Hsa)
